GO term: regulation of protein localization to cell periphery
Species: Homo sapiens
Database: Gene Ontology annotations
Description: Any process that modulates the frequency, rate or extent of protein localization to cell periphery.
Identifier: GO:1904375
Parent terms: is a regulation of protein localization
Regulates: regulates protein localization to cell periphery
Child terms with annotated genes: regulation of neurotransmitter receptor localization to postsynaptic specialization membrane (18); regulation of exocytic insertion of neurotransmitter receptor to postsynaptic membrane (1); regulation of protein localization to plasma membrane (113); regulation of protein localization to ciliary membrane (5); negative regulation of protein localization to cell periphery (36); positive regulation of protein localization to cell periphery (78); regulation of protein localization to basolateral plasma membrane (1); regulation of protein localization to cell cortex (8)
Aspect: biological process
Evidence codes: ISS sequence or structural similarity

Genes annotated directly (1):
- ABCA2 (ATP binding cassette subfamily A member 2): involved in, ISS (has input NCSTN) PMID:22086926

Further genes annotated to more specific terms (150):
- ABI3 (ABI family member 3)
- ACSL3 (acyl-CoA synthetase long chain family member 3)
- ACTB (actin beta)
- ADAM10 (ADAM metallopeptidase domain 10)
- AGR2 (anterior gradient 2, protein disulphide isomerase family member)
- AKAP5 (A-kinase anchoring protein 5)
- AKT1 (AKT serine/threonine kinase 1)
- ALDH7A1 (aldehyde dehydrogenase 7 family member A1)
- ANXA13 (annexin A13)
- AP2M1 (adaptor related protein complex 2 subunit mu 1)
- APPL1 (adaptor protein, phosphotyrosine interacting with PH domain and leucine zipper 1)
- AR (androgen receptor)
- ARF6 (ARF GTPase 6)
- ARHGAP44 (Rho GTPase activating protein 44)
- ARHGEF16 (Rho guanine nucleotide exchange factor 16)
- ARRB1 (arrestin beta 1)
- ATP2B4 (ATPase plasma membrane Ca2+ transporting 4)
- ATP2C1 (ATPase secretory pathway Ca2+ transporting 1)
- BCL2L1 (BCL2 like 1)
- CACNG2 (calcium voltage-gated channel auxiliary subunit gamma 2)
- CAMK2A (calcium/calmodulin dependent protein kinase II alpha)
- CAMK2B (calcium/calmodulin dependent protein kinase II beta)
- CAMK2D (calcium/calmodulin dependent protein kinase II delta)
- CAMK2G (calcium/calmodulin dependent protein kinase II gamma)
- CDK5 (cyclin dependent kinase 5)
- CIB1 (calcium and integrin binding 1)
- CLIP3 (CAP-Gly domain containing linker protein 3)
- CLN3 (CLN3 lysosomal/endosomal transmembrane protein, battenin)
- CLTC (clathrin heavy chain)
- CNPY4 (canopy FGF signaling regulator 4)
- CNST (consortin, connexin sorting protein)
- CPLX1 (complexin 1)
- CSK (C-terminal Src kinase)
- DAB2 (DAB adaptor protein 2)
- DAG1 (dystroglycan 1)
- DDI2 (DDI proteasomal shuttling factor 2)
- DLG1 (discs large MAGUK scaffold protein 1)
- DPP10 (dipeptidyl peptidase like 10)
- DSG1 (desmoglein 1)
- EFCAB7 (EF-hand calcium binding domain 7)
- EGFR (epidermal growth factor receptor)
- EIF4G1 (eukaryotic translation initiation factor 4 gamma 1)
- EPB41 (erythrocyte membrane protein band 4.1)
- EPB41L2 (erythrocyte membrane protein band 4.1 like 2)
- EPB41L3 (erythrocyte membrane protein band 4.1 like 3)
- EPHA2 (EPH receptor A2)
- EPHA3 (EPH receptor A3)
- EPHB2 (EPH receptor B2)
- EZR (ezrin)
- GABARAP (GABA type A receptor-associated protein)
- GBP1 (guanylate binding protein 1)
- GHSR (growth hormone secretagogue receptor)
- GNAI1 (G protein subunit alpha i1)
- GPC4 (glypican 4)
- GPC6 (glypican 6)
- GPER1 (G protein-coupled estrogen receptor 1)
- GPSM2 (G protein signaling modulator 2)
- GRIPAP1 (GRIP1 associated protein 1)
- GRK2 (G protein-coupled receptor kinase 2)
- HRAS (HRas proto-oncogene, GTPase)
- IFNG (interferon gamma)
- IFT27 (intraflagellar transport 27)
- INS (insulin)
- IQSEC2 (IQ motif and Sec7 domain ArfGEF 2)
- ITGA3 (integrin subunit alpha 3)
- ITGB1 (integrin subunit beta 1)
- KIF5B (kinesin family member 5B)
- LDLRAP1 (low density lipoprotein receptor adaptor protein 1)
- LGALS13 (galectin 13)
- LGALS3 (galectin 3)
- LRP1 (LDL receptor related protein 1)
- LRRC15 (leucine rich repeat containing 15)
- LYPLA1 (lysophospholipase 1)
- LYPLAL1 (lysophospholipase like 1)
- LZTFL1 (leucine zipper transcription factor like 1)
- MAP2K1 (mitogen-activated protein kinase kinase 1)
- MEST (mesoderm specific transcript)
- MIR223 (microRNA 223)
- MMP14 (matrix metallopeptidase 14)
- MRAP (melanocortin 2 receptor accessory protein)
- MRAP2 (melanocortin 2 receptor accessory protein 2)
- NETO1 (neuropilin and tolloid like 1)
- NETO2 (neuropilin and tolloid like 2)
- NKD2 (NKD inhibitor of Wnt signaling pathway 2)
- NRXN1 (neurexin 1)
- NUMA1 (nuclear mitotic apparatus protein 1)
- NUMB (NUMB endocytic adaptor protein)
- OGT (O-linked N-acetylglucosamine (GlcNAc) transferase)
- OLFM1 (olfactomedin 1)
- PDPK1 (3-phosphoinositide dependent protein kinase 1)
- PGRMC1 (progesterone receptor membrane component 1)
- PIAS1 (protein inhibitor of activated STAT 1)
- PICALM (phosphatidylinositol binding clathrin assembly protein)
- PID1 (phosphotyrosine interaction domain containing 1)
- PIK3R1 (phosphoinositide-3-kinase regulatory subunit 1)
- PKDCC (protein kinase domain containing, cytoplasmic)
- PKP1 (plakophilin 1)
- PLK1 (polo like kinase 1)
- PLS1 (plastin 1)
- PPFIA1 (PPFI scaffold protein A1)
- PPP1R9B (protein phosphatase 1 regulatory subunit 9B)
- PPP2R5A (protein phosphatase 2 regulatory subunit B'alpha)
- PRKACA (protein kinase cAMP-activated catalytic subunit alpha)
- PRKCE (protein kinase C epsilon)
- PRKCH (protein kinase C eta)
- PRKCI (protein kinase C iota)
- PRNP (prion protein (Kanno blood group))
- PTPN9 (protein tyrosine phosphatase non-receptor type 9)
- RAB11A (RAB11A, member RAS oncogene family)
- RAB11FIP2 (RAB11 family interacting protein 2)
- RAB38 (RAB38, member RAS oncogene family)
- RACK1 (receptor for activated C kinase 1)
- RAMP3 (receptor activity modifying protein 3)
- RANGRF (RAN guanine nucleotide release factor)
- RAP1A (RAP1A, member of RAS oncogene family)
- RHOG (ras homolog family member G)
- RHOQ (ras homolog family member Q)
- SAPCD2 (suppressor APC domain containing 2)
- SFN (stratifin)
- SIRT6 (sirtuin 6)
- SNCA (synuclein alpha)
- SORBS1 (sorbin and SH3 domain containing 1)
- SPTBN1 (spectrin beta, non-erythrocytic 1)
- SQSTM1 (sequestosome 1)
- STAC (SH3 and cysteine rich domain)
- STAC2 (SH3 and cysteine rich domain 2)
- STAC3 (SH3 and cysteine rich domain 3)
- STX3 (syntaxin 3)
- STX4 (syntaxin 4)
- TGFB1 (transforming growth factor beta 1)
- TMBIM1 (transmembrane BAX inhibitor motif containing 1)
- TMEM108 (transmembrane protein 108)
- TMEM59 (transmembrane protein 59)
- TNF (tumor necrosis factor)
- TRAF6 (TNF receptor associated factor 6)
- TREM2 (triggering receptor expressed on myeloid cells 2)
- VAMP4 (vesicle associated membrane protein 4)
- VIL1 (villin 1)
- VPS26B (VPS26 retromer complex component B)
- VPS35 (VPS35 retromer complex component)
- VPS4A (vacuolar protein sorting 4 homolog A)
- VTI1B (vesicle transport through interaction with t-SNAREs 1B)
- WNK1 (WNK lysine deficient protein kinase 1)
- WNK3 (WNK lysine deficient protein kinase 3)
- WNK4 (WNK lysine deficient protein kinase 4)
- WNT3A (Wnt family member 3A)
- ZDHHC2 (zDHHC palmitoyltransferase 2)
- ZDHHC5 (zDHHC palmitoyltransferase 5)
- ZDHHC7 (zDHHC palmitoyltransferase 7)
- ZDHHC8 (zDHHC palmitoyltransferase 8)
